# hepatocyte proliferation

Organism: Bos taurus
Source: Gene Ontology annotations
Aspect: biological process
Evidence codes: IEA electronic annotation; ISS sequence or structural similarity

The multiplication or reproduction of hepatocytes, resulting in the expansion of a cell population. Hepatocytes form the main structural component of the liver. They are specialized epithelial cells that are organized into interconnected plates called lobules.

Genes annotated directly (3):
- CEBPB (CCAAT enhancer binding protein beta): involved in, IEA; ISS
- FGL1 (fibrinogen like 1): involved in, IEA; ISS
- IL6 (interleukin 6): involved in, ISS

Identifier: GO:0072574
Parent terms: is a epithelial cell proliferation
